peptide-O-fucosyltransferase activity
Xenopus laevis, Gene Ontology annotations

Catalysis of the transfer of an alpha-L-fucosyl residue from GDP-beta-L-fucose to the serine hydroxy group of a protein acceptor.

Identifier: GO:0046922
Parent terms: is a fucosyltransferase activity; is a catalytic activity, acting on a protein
Aspect: molecular function
Evidence codes: IEA electronic annotation; ISS sequence or structural similarity

Genes annotated directly (1):
- pofut3.L (protein O-fucosyltransferase 3 L homeolog): enables, IEA; ISS

Genes annotated directly: enables, IEA (5):
pofut1.L pofut2.L pofut2.S pofut4.L pofut4.S
